# 59M

Organism: Homo sapiens
Source: Harmonizome dataset Klijn et al., Nat. Biotechnol., 2015 Cell Line Gene Expression Profiles
Set type: cell line
Association: gene-cell line associations by differential expression of gene across cell lines
Measurement: gene expression by RNA-seq

High expression (927):
ECPAS, TGS1, MRPL15, ATP6V1H, GOLGA7, KIF4B, LYPLA1, VDAC3, TTC23, DNAJC25-GNG10, THAP1, NOC3L, SEC61A2, GNG10, GDI2, TRDMT1, OPTN, FNTA, HOOK3, COPS4, TCEA1, DNAJC25, PSMD1, LRRC28, YME1L1,
ZSCAN26, IPO5, VPS35, MT-TI, MT-TQ, MRNIP, AP3M2, ASB7, TBCE, CDC123, SYT15, CNEP1R1, SGTB, GINS4, SKIC3, NLN, CUL2, ADAM9, NUDT5, SUGT1, KPNA3, VIRMA, PTCHD3P1, ATAD2, LRRC40,
CSNK2A2, GPALPP1, OLA1, ERCC8, STAM2, TMEM68, TAF2, CEP55, RPP30, RNF170, AIDA, PELO, PRPF18, MTPAP, PPIL4, TM2D2, TIMM23, IPO11, USP40, FAM91A1, SERINC1, STAM, LINS1, AGPS, UPF2,
CDK1, TXNDC9, UBLCP1, LYN, POMK, TENT4B, ZHX1-C8orf76, DIAPH3, LARP4, RIOK3, KAT6A, C8orf76, LYSMD3, NUP43, NMT2, SGO2, FBXO30, TAF3, GLRX3, GTF2H5, RASGRF2, TMEM65, POLB, TBC1D31, PHC1,
GTPBP4, RRAGC, DTWD2, NTAQ1, CANX, MTMR6, MTREX, GOPC, MASTL, HAT1, EIF3CL, RB1, KIN, SLC12A8, AFF4, RPAP3, PGM3, WAC, PPP2R3C, MEF2A, TBC1D12, HERC5, JAZF1, FERRY3, ANK3,
VPS26A, SUV39H2, TYW2, DCBLD1, MAP3K2, NOTCH2, RABGGTB, DERL1, KIF5B, TEX56P, ARMH3, CCDC138, PURA, POLK, MMACHC, CLIC4, WASHC5, LOC643387, RSPRY1, ORC3, CYB5R4, PRIM2, GTF2F2, SUCLA2, DNAJB4,
NKIRAS1, ARL5B, IKBKB, YIPF5, PITRM1-AS1, ABCG2, AZI2, RPS6KC1, PARG, MBNL2, SKP1, PRPF40A, RFESD, ZMYM1, OSGEPL1, NCOA7, ABRAXAS1, DCLRE1C, NCOA4, GLRX2, NUFIP1, TTC1, DEPDC1, RIGI, SQLE,
DDX47, MMADHC, SERAC1, GPAT4, FNIP1, ARHGAP42, NOCT, UBR4, TBC1D32, IGIP, NSMCE2, BAG2, NUP93, SMNDC1, RBM7, SQSTM1, ANKRD26, KATNAL1, SLC25A46, DYNC1I2, MTBP, BMS1, TWF1, TPP2, MAPK8,
LZIC, MMS22L, HACD1, RNF6, RAB18, CIBAR1, ME1, SPDL1, SLC30A1, ORC4, SLC25A30, IL6ST, SNX6, CUTC, KATNA1, IPMK, GPAM, KIF20A, LUZP1, TRIM16L, KPNA6, RO60, MCM10, AQP11, LIMS1,
BBS7, PITRM1, CKAP2, MARCHF7, SYNJ2, EXT1, PTGR1, RPE, CDC42, UTP11, CIMIP7, HCP5, PRDX6, SSB, DNAJC10, SCFD1, FTH1, ZNF22-AS1, NDUFB9, AP3B1, TRIM23, INTS8, SNORD80, PEX3, USP15,
ARL2BP, CISD1, OASL, EIF3E, RUFY2, MIR4315-1, MTERF3, CFL2, ABRAXAS2, MRPS18C, RNF139, CDC23, SRFBP1, KANSL1L, TBCEL, CENPL, MSX1, PPWD1, TRIM37, MEIOB, CNN3, OSGIN2, ZW10, CBLB, ALX3,
CATSPERH, CARS2, OGFOD1, LOC100268168, LOC399900, HSP90AB3P, MSH4, SBSPON, GNG12, PAK1IP1, NUDCD1, CCNB3, GTF2H2C_2, TACC1, SUMO1, GTF2H2, PAFAH1B2, BKGD, LOC389831, ALS2, SPRTN, SEC31A, ERBIN, GNAI3, TMEM14B,
IGF1R, KIF20B, SNORD45C, RAD21-AS1, USP33, TAB2, KIF2C, DRC9, SUPT3H, ZZZ3, SNORD52, SRP19, NCKAP1, MRPL13, EVI5, RAP1B, IGF2BP3, ATP5F1C, KCND1, TTC21B, TATDN1, TRIP12, ZC3HAV1, BEND7, CDC73,
ETF1, TTK, ABCC4, JMJD1C, DDR2, DNAJC3, DPH5, CDC27, SLC7A11-AS1, NR3C1, AMIGO2, STIL, HDIP1, COG3, HSP90AB2P, ALKBH8, SNORD101, APPBP2, PPIP5K2, ARHGAP12, HECW2, SELENOF, MED20, NSUN6, SAR1A,
RBM17, CEP162, TNPO1, MIER1, IDE, CLTC, DNAJA2, RSU1, NXT2, LARP4B, PRSS54, SLC38A9, CUL4B, GAL3ST3, ARL13B, M1AP, RHCE, ZNF433, NPHP1, MCC, CWC22, GPR39, TNKS2, TMEM67, TRIM59,
LACTB, LHFPL2, FIRRM, ANAPC1, RHOBTB3, LOC100506990, ABHD13, WDFY1, ZHX1, HERC4, NUP58, SNX24, PRXL2C, RB1CC1, UBE2B, SEPTIN2, C5orf15, PLIN2, PP2D1, OTUD4, DHX29, PYROXD1, CPLANE1, SREK1IP1, SH3GLB1,
DMXL1, ABI1, CCDC6, ADM, RAB3GAP1, NECAP2, PARD3, DNAJC16, USB1, PICALM, SEC22B, TSLIG2, HECTD2, RRP36, RANBP2, RBMS1, BEST1, PSMD14, UBE2D1, LOC341056, GPR180, USP45, RAD21, DCTN4, WDR70,
CAPN12, LIG4, CAP1, SNX2, ESD, SNORA31, CCDC73, HSPH1, RAB11FIP2, SUGCT, XTBD1, SSPN, HIF1A-AS2, PCMT1, RIOK2, PMCH, NETO2, HMMR, AGFG1, QKI, SPAG9, CEP89, POLR3A, SPRYD7, RPL13AP20,
PFDN1, TRIM44, NR4A2, NIBAN1, RECQL, RARS1, TMEM50A, RPLP0P2, PHOX2A, UBR3, MEST, MIGA1, OSTC, EXOSC1, LRRC8E, IFIT3, NDUFS1, RALGPS2, TMEM14C, NUDT6, WAPL, LRRC61, FBH1, SNORD50B, XRCC5,
LARS1, FHL1, PHACTR4, PABPC3, AASDHPPT, AGO1, MRPS10, HMOX1, LOC100506870, ZNHIT6, CSTF2T, HSPA4, NUDT15, RLF, ATP8B5P, EXOC2, SNORA44, NLRC5, DNM1L, ZEB1, PSMB2, HEATR3, NHLRC2, HSPA14, SMARCAL1,
SLC25A24, MTMR2, GPR156, CENPQ, WBP4, DENND5B, DDX50, ALG11, VTA1, CPOX, PUS7L, FABP3, HIBCH, ITGAV, EIF5A2, CWC27, RAPGEF6, SNORD79, KIF11, NUF2, ASCC1, UTRN, TAF1A, RWDD1, UTP14C,
RMND1, HLA-B, CNIH3, EMC2, CCNH, TRAM1, PSMB1, PCMTD1, ZYG11B, MMS19, HJURP, MED19, GTF3C3, ACTR3, ZNF280C, ECI2, PLEKHA2, PLK2, MTO1, RIF1, KTN1, LRRC42, SNORA21, THBS2, ITM2B,
ANAPC10, ACOT9, LYPD1, ZC3H15, SHCBP1, EDRF1, NUS1, CUL4A, DUSP19, ZNF438, NUP155, METTL5, POMP, CENPI, ANKRD13C, DST, GBE1, TMEM242, CCDC82, LOC731605, SYNM, PHKB, MANEA, ST13, DNAJC18,
RIPK2, SNORD75, RCBTB2, TGDS, BCLAF1, FTO, ASF1A, AGPAT4, CSNK1G3, CDC16, MLLT10, NEIL3, LATS1, CCNC, JRKL, ACVR2A, PARP8, GOLT1B, MTDH, RPAP2, NEK2, DIAPH2, WDR75, CD2AP, PTK2,
PGGT1B, SLC51A, UTP15, UGCG, CEP43, ETFRF1, COPS8, MRPS31, REXO2, LONP2, PSMD12, SMAP1, HLA-C, PDHX, ZFAND4, IPO8, MARCHF5, HINT3, APC, SOAT1, NXPE3, ERGIC2, ZNF844, NT5C3A, MAP4K4,
PKD2L2, HSP90AB1, AAMDC, PLA2G4C, CUL5, ATG4C, GINM1, ZNF22, MLLT11, LOC100507634, TICAM2, PFKP, ERC1, CAMLG, PCGF6, PPP3CB, SLC16A1-AS1, NRAS, TMEM126A, ZNF319, TARS1, PTP4A2, ALPK3, SNORD45B, GGPS1,
CIAPIN1, LOC401010, BTN3A3, SEPTIN10, GCLM, SEC23IP, RAB42, TMEM69, ZMYM4, SCLT1, NACA4P, RPP38, SPCS3, ZSWIM6, SNAPC1, ECD, PIGK, METAP1D, KIF1B, LRRC37A6P, IBTK, WDR12, LINC03124, SKA3, SUMO1P3,
SMAD5, ACADM, SUPT20H, CSGALNACT2, MRPS30, RPGRIP1L, SNORD77, CTNNA1, PDE6G, PSMA6, SPOCD1, SKIL, PI4K2A, EIF5B, RAP2A, DCPH1, BTN3A2, STC2, RPL7L1, KIFBP, NIFK-AS1, USP37, SLC25A32, SLA2, LIN54,
VCL, CCDC112, ERI1, LCA5, CERT1, NEURL1, SUSD5, DYNC2H1, ATP5F1EP2, STRAP, CDK7, HSF2, RAB23, TOR1AIP2, RNF130, GEM, FBXO32, TRIM33, AP3M1, PRECSIT, LOC100507460, CLMP, PCID2, RICTOR, SUMO2,
EXOSC10, LOC100507424, RPF1, SLC36A4, RAD51C, DCAF13, BNIP1, OTULINL, POLR1F, NRBF2, NSMAF, TFAM, RAB31, KIFAP3, CACUL1, DNMBP-AS1, TNIK, CCSER2, EPS15L1, GCSHP3, TCP1, TCEAL9, ZC2HC1A, HELQ, IDI2,
BUB1, ASPM, CIMIP2B, SATB2, MTRR, SDCBP, SLC41A2, INTS6, TMED7, PANK3, PAIP2, JAK1, SNORA33, ZRANB2-AS1, CAPZA1, NIPSNAP3A, SLC25A18, FHL2, UQCRHL, CLIP3, CSKMT, PNLDC1, HEATR1, SETD9, BIN1,
ZCCHC10, MED17, HERC2, PIH1D2, LOC727896, ARMC1, CTSW, NME7, GPAT3, PHF3, ASTE1, FNDC3A, GAS6-AS1, RNF115, SNORD45A, IFIT2, DPP8, DCAF4, COX15, FGF2, ZNF326, FERMT2, COMMD7, RNF14, MEIOC,
GFM2, ARHGAP18, GPRASP3, SP100, TERF1, SNORD100, CHORDC1, POLR3G, NEK1, GXYLT2, REPS1, MED30, VPS11, THAP9, EPS15, PTGDR2, ZCCHC17, COPA, LOC400590, SLC7A11, ACRV1, EIF3C, PAX8, IL11, SPAG8,
PRDX1, ZDBF2, ZDHHC2, RBM22, PXK, ACTR10, DSCC1, ARSK, AMFR, FARSB, MRPL37, SDHAF2, CUL3, GAS5-AS1, CAMK2A, CFAP263, FHIP2A, CAPZB, RNFT1, BMPR2, ATP6V1C1, IFT56, ADAM32, LRTM3, TM4SF19,
KIF18A, TRIM52-AS1, C5orf34, B3GAT2, LYRM4, FLJ44635, EFCAB7, PMS1, C12orf60, AHNAK, FHL3, EXOC6B, CCDC102A, BCAT1, THOC3, QSER1, SPCS2P4, LITATS1, PGRMC2, CREB1, FKBP14, MT-TV, RPP40, IQCB1, G3BP1,
CCZ1, NFE2L3, RNU2-1, TMOD1, SLU7, RNU2-2, GTF2E2, MIR4469, LRP12, GFPT2, CKAP2L, RACGAP1, PHTF1, PIP4K2A, SNX7, CFAP20, VDAC1, RAB13, ARHGAP10, RBM12B, CIDECP1, SLC7A1, CERS5, OSBPL8, DCLRE1A,
GMPPA, UFSP2, POGLUT2, ODF2L, CDADC1, MAP3K14-AS1, TTC33, CENPK, PLCB4, PRG4, C1orf162, YTHDF3, CDC14A, CCDC43, CCDC18, SEC62, IFT88, FAM204A, FRS2, PTPRJ, SNORD28, REC8, LOC100128979, AKTIP, CACNA1G,
BTBD8, NBEAL1

Low expression (656):
LOC441242, CCDC78, LOC100133091, LOC100507670, MEPCE, PMS2P3, ZNF76, PIK3C2A, ZNF784, TSSK6, KRABD5, PIH1D1, GABPB1-IT1, LOC100131691, APOM, KMT2E-AS1, PLPP6, C9orf163, ZSCAN5A, ZNF787, LOC100630923, BTBD2, ZNRD2-DT, MZF1, GABPB1-AS1,
SERF2-C15ORF63, CENPBD2P, ENDOV, MIR1282, PRKRIP1, GUSB, TMEM161A, TCF25, MMP25, CACNA2D2, ZNF213-AS1, AJM1, CA14, ZC3H18, HSDL2-AS1, SLC60A1, LOC100507053, IL10RB-DT, ETV2, TRAPPC14, PDAP1, METTL26, PHPT1, APC2, GLS2,
TRIP4, GLI4, SERF2, RNF166, FBXW5, BCL7B, MIR570, LAMTOR4, TIGD3, TMEM259, POMZP3, TAF6, APRT, LINC02210, APTR, ZNF276, LOC100132272, LRCH4, EDF1, NAGPA-AS1, CCT6A2P, SELENOO, CHKB-DT, CTU2, LINC01023,
GSTZ1, LOC113230, GRAMD2A, MBLAC1, NDUFC1, SNAI3-AS1, TMEM248, POP7, FANCA, LOC692247, LOC100289561, ATRX, NUP50-DT, CPSF4, MBD3, ZFYVE19, LRWD1, VPS9D1, PMS2P1, TMEM129, SLC34A3, EIF2B2, EXD3, SREBF1, LOC100130950,
LOC100505564, GNB2, DICER1-AS1, LOC100130547, TM9SF4, CDK10, METTL27, SRPK3, LOC493754, JMJD7-PLA2G4B, LINC01004, ST20-AS1, ASMTL-AS1, FAM86EP, FBRSL1, PRRG2, H1-10-AS1, RABL6, PPP1R35, ATP5MF-PTCD1, TMEM175, MAPKBP1, DTX2P1-UPK3BP1-PMS2P11, AFG3L1P, TRRAP,
NOXA1, ZNF865, TMEM134, TRIR, PHKG2, ARRDC3-AS1, SPOUT1, PLA2G4B, MC1R, WBP1, RABL2A, POLR2J, FCSK, RUSF1, LOC100506458, IZUMO4, UQCR11, PPIP5K1, DQX1, CISH, FIS1, MOSPD3, HEXD, SPATA2L, TSC22D4,
SLC5A2, COMTD1, MGC72080, TKFC, HYPK, MIAT, GDPD3, CIAO3, ACSF3, RBCK1, AP4M1, BCKDHA, PMS2P4, LYRM1, DCAF4L1, DEXI, ATP5MF, TMEM101, AKR7L, ANTKMT, ADGRG2, RHBDD2, C1orf159, ZNF837, ACTR1B,
ZDHHC12, LOC100508782, TTLL13, PIGQ, ALKBH6, FBXL8, CYP2D7, ZNF394, ZFR2, ANKMY1, MGC16142, LOC100505932, AGFG2, TVP23C-CDRT4, MIR4258, PAQR6, PIAS4, IDUA, PMS2P2, DUS1L, MDH2, NRSN2-AS1, VPS39, LOC100507564, SLC12A9,
AP1S1, BAZ1B, POLR2E, LOC100132731, GJA9, ZFPM1, NPB, COQ4, ZNF513, TSSK4, TYW1, SPATA32, MLLT6, RPL13, MKRN2OS, PPP4C, RASGRP4, SPIN2A, MLST8, MANEAL, ABHD16B, TAF1L, DNPH1, PAM16, MCRIP2,
PTCD1, RCC1L, MIR4292, FAM78A, PSMA3-AS1, ZNF771, FBXO24, NOMO3, MOGS, SETD1A, ZSCAN25, ZNF414, DHRS11, YWHAG, TRMT2A, LHPP, PACS2, CNDP2, DNM1P35, ZBTB7A, ZNHIT1, MORN1, ZNF3, ZNF653, PNKP,
EP400P1, BBLN, PET100, ASL, U2AF2, GMCL1, LINC01176, LOC100288123, POM121, CELF5, OVOL3, PVRIG, ZNF789, RANBP10, GIGYF1, MIR4658, B4GALT3, NDUFB7, SCART1, GATAD1, H2AZ1, ZSCAN29, LINC01560, REEP6, TEX22,
PCED1A, LOC100506325, IQCH-AS1, SIPA1L1, SH2B2, REXO1, AKAP9, PAN2, DRC12, MIR1914, DCAF13P3, CATSPER2P1, NSUN5P2, TMEM160, PAQR4, SAP25, CHTF18, RAD51-AS1, LOC100131655, TRAPPC2L, GPT, SHPK, ST7-AS1, NEIL1, LOC100293704,
CLN6, MGC15705, NAGLU, POLR2J3, TSSK3, TECR, GATD3, SLC25A53, EIF4H, GRIN3B, MORF4L2-AS1, TMEM80, ALDH16A1, GRK2, JMJD7, MYL5, ATP2A1, MADD, LOC645513, ABCA7, COPS6, ELOB, SEPTIN1, LOC100506518, FAM120A2P,
DNLZ, SNORD42B, ALG12, TECPR1, TCF3, SEM1, C15orf62, COX6A1, RAI1, PIDD1, ZBTB11-AS1, MIR3176, OS9, MELTF-AS1, DEF8, DDX51, SLC39A3, TIMM17B, FP6628, PODNL1, BUD23, NRIP2, ATRAID, FAM86C2P, TRAPPC5,
XRCC3, CHMP4A, TOR2A, CYSRT1, ANKRD13D, POM121C, CHERP, ADCK1, CYTH2, LIG3, DNAJC17, RAB40C, TMC4, LOC100506596, CAPN15, LOC100508329, TMED4, TBC1D10C, EML2-AS1, SLFNL1-AS1, LHX4-AS1, ANO8, LINC01003, INO80B-WBP1, IDNK,
USF2, CORO7-PAM16, PKDREJ, EME2, WASH3P, SNRNP70, ACAD10, CIAO2B, ZNF710, NFATC2IP, LRRC56, SRP14, B3GNT4, HAGHL, KCTD13, DUT, GIPR, PI4KAP1, RFXANK, ULK3, SLC22A20P, PPP6R2, H1-4, BUD31, H1-10,
EXOC3L1, LOC100287015, LOC100289511, GAD1, KRIT1, ELMOD3, C12orf76, ST20, CUX1, R3HDM2, AKT1, SPPL2B, SNORD58A, SLC66A2, UCKL1, DYNLT2, TRAPPC12, NUBP2, SPIN2B, MCM7, HDAC10, SURF1, PIGO, ANAPC2, DNAJC30,
MZT2A, NCBP2AS2, SNORA84, PRR7, EIF4E, CLDN15, HP11026, PAXIP1, STPG3, C20orf144, SHMT2, CTBP1, TMEM253, STYXL1, PMPCB, FAM86HP, HCN3, MIR1909, MICOS13, PDF, LOC100134822, CDK11B, LONP1, CNOT3, CXXC1,
UPB1, GGA1, PILRA, ANKRD9, BAHD1, SDHAP2, IMP3, RPUSD2, NICOL1, TRPT1, CHKB, TSTD1, ARFGAP2, C15orf61, SPG7, SMG1P1, PABIR3, MIR2277, EIF3J-DT, USE1, ZNF764, RPSAP9, ALKBH4, TUBGCP4, TUBGCP5,
CDK5RAP3, PRR12, STRN4, HERC2P2, TOR3A, CBX2, ADGRG4, TVP23C, PIN4P1, CDAN1, ENKUR, FBF1, MTA1, SETD1B, SLC35H1, LMBR1, UFSP1, PRORSD1P, SSNA1, ATP13A1, TMEM143, CELF3, DCST1, TP53TG1, ENDOG,
ABCA12, LOC100506753, FLOT2, ANAPC11, ATP6V1F, MIR3615, INO80, MIR600HG, DMAC1, SNORD88B, CLUHP3, SNORD42A, ZKSCAN1, ARF5, CD2BP2, LINC00265, STAC3, ACYP1, TMEM87A, C2orf68, MVD, OGFOD2, FEM1A, MEX3D, DNAAF8,
KMT2E, PTPN18, GOLGA2P5, CSAD, CNFN, MRPS26, MIR4453, NR2C2AP, RAB11B-AS1, ZKSCAN5, CMBL, TNK2, TMOD4, VMAC, CCDC57, CLPP, PLEKHJ1, NAA38, SRRM2-AS1, LOC100294341, ARL13A, PIGS, ELAC1, PRDM15, MANBA,
LINC01588, MRM1, AK8, PCDH12, C10orf143, SNHG21, GAK, LOC100132240, RABL2B, PGAP3, ATP2B1-AS1, ESR2, ZNF213, RAB11B, DHODH, SCAND1, TRABD, MIR4321, NDUFA7, HIP1R, LOC100133331, EHMT1, TMEM243, CTBP1-AS, ARRDC1,
GUK1, RBP5, RWDD2B, CCDC124, C1D, MIR25, MACROD1, STUB1, FBXL16, LOC642846, FBXL15, TMEM168, LRRC57, DGCR2, CYP2D6, SNORD89, HSF4, SLC25A14, TRAF7, GRAMD4, ARRDC4, NFS1, PAXIP1-DT, BCAT2, SCARNA13,
H2BC20P, CBX4, BICRA, MIR3651, REX1BD, USP6, SCIMP, ATP6AP1, RHOT2, MFSD11, TMED8, LIN7B, UPK3BL1, PILRB, MSTO2P, SDCBP2-AS1, GTF2I, HMGA1P8, LOC100130157, PDCL3P4, USP20, CYBC1, SPG11, HEXA-AS1, GMEB2,
WFIKKN1, MIGA2, MIR4695, ARHGAP27P1, VKORC1L1, SNHG9, SPHK2, GRIN1, TOP6BL, TREX1, RNPS1, TLNRD1, TIA1, BRF1, LOC100506634, RBFOX3, MYO19, CTU1, FMC1, CAMKK2, RABEP2, IQANK1, GBA1LP, TSLIG3C, LOC100506302,
LMTK2, RBM10, PGLS, PDXDC2P, LTC4S, MATCAP1
